Organism: Caenorhabditis elegans
Source: Gene Ontology annotations
Aspect: molecular function
Evidence codes: ISS sequence or structural similarity

Genes annotated directly (1):
- cima-1 (Major facilitator superfamily (MFS) profile domain-containing protein): enables, ISS PMID:23870123

Further genes annotated to more specific terms (1):
slc-17.1

GO term: sialic acid transmembrane transporter activity
Enables the transfer of sialic acid from one side of a membrane to the other.
Identifier: GO:0015136
Parent terms: is a carbohydrate derivative transmembrane transporter activity
Child terms with annotated genes: sialic acid:proton symporter activity (1)
